Organism: Homo sapiens
Source: MSigDB 2026.2.Hs, GO biological process

Members (70):
BCLAF1, CAND1, CEBPA, CREB1, DHX36, FOSL1, GTF2A1, GTF2A2, HNF1A, HNF1B, JUN, KAT8, MED1, MED10, MED11, MED12, MED13, MED14, MED15, MED16, MED17, MED18, MED19, MED20, MED21,
MED22, MED23, MED24, MED25, MED26, MED27, MED28, MED29, MED30, MED31, MED4, MED6, MED7, MED8, MED9, MITF, NFKB1, NFKBIA, NKX2-5, NME2, PAXIP1, PIAS1, PSMC6, RPS3, SETX,
SRF, SUB1, TAF1, TAF10, TAF11, TAF12, TAF13, TAF2, TAF3, TAF4, TAF4B, TAF5, TAF6, TAF7, TAF8, TAF9, TBP, TP53, TWIST1, ZNHIT1

Gene set: GOBP_POSITIVE_REGULATION_OF_DNA_TEMPLATED_TRANSCRIPTION_INITIATION
positive regulation of DNA-templated transcription initiation
Exact source: GO:2000144
